ISOXICAM
Homo sapiens, Probes & Drugs

Targets (4):
- KDR (kinase insert domain receptor): biochemical pActivity 4.61
- LMNA (lamin A/C): biochemical pActivity 6.05
- PTGS1 (prostaglandin-endoperoxide synthase 1): inhibitor; drug target
- PTGS2 (prostaglandin-endoperoxide synthase 2): inhibitor; drug target
